Organism: Homo sapiens
Source: Orphanet rare diseases and associated genes

Associated genes (1):
- ATP6AP1 (ATPase H+ transporting accessory protein 1): disease-causing germline mutation(s), PMID:35732497 PMID:27231034

Disease: ATP6AP1-CDG
Identifier: ORPHA:692790
Parent terms: is a Defect in V-ATPase; is a Congenital disorder of glycosylation with skin involvement; is a Congenital disorder of glycosylation with neurological involvement; is a Congenital disorder of glycosylation with hepatic involvement; is a Common variable immunodeficiency phenotype due to germinal monogenic mutation
